GO term: hematopoietic stem cell proliferation
Species: Gallus gallus
Database: Gene Ontology annotations
Description: The expansion of a hematopoietic stem cell population by cell division. A hematopoietic stem cell is a stem cell from which all cells of the lymphoid and myeloid lineages develop.
Identifier: GO:0071425
Synonyms: hemopoietic stem cell proliferation
Parent terms: is a stem cell proliferation; part of hemopoiesis
Aspect: biological process
Evidence codes: IEA electronic annotation; ISS sequence or structural similarity

Genes annotated directly (4):
- CD34 (CD34 molecule): involved in, IEA
- RNASE6 (ribonuclease A family member k6): involved in, ISS
- SFRP2 (secreted frizzled related protein 2): involved in, IEA
- YTHDF2 (YTH domain family, member 2): involved in, IEA
